ganglioside metabolic process
Rattus norvegicus, Gene Ontology annotations

The chemical reactions and pathways involving ceramide oligosaccharides carrying in addition to other sugar residues, one or more sialic acid residues.

Identifier: GO:0001573
Synonyms: ganglioside metabolism
Parent terms: is a ceramide metabolic process; is a glycosphingolipid metabolic process
Child terms with annotated genes: ganglioside biosynthetic process (14); ganglioside catabolic process (10)
Aspect: biological process
Evidence codes: IDA direct assay; IEA electronic annotation; ISO sequence orthology; ISS sequence or structural similarity

Genes annotated directly (5):
- Abca2 (ATP binding cassette subfamily A member 2): involved in, ISS; ISO
- Cln6 (CLN6, transmembrane ER protein): involved in, IEA; ISO
- Gm2a (ganglioside GM2 activator): involved in, IDA PMID:9770472
- Itgb8 (integrin subunit beta 8): acts upstream of or within, ISO
- Naglu (N-acetyl-alpha-glucosaminidase): acts upstream of or within, ISO

Further genes annotated to more specific terms (23):
Arsa, B3galt4, B4galnt1, B4galt5, B4galt6, Glb1, Hexa, Hexb, Neu1, Neu2, Neu3, Neu4, Psap, St3gal1, St3gal2, St3gal3, St6galnac3, St6galnac5, St6galnac6, St8sia2, St8sia3, St8sia4, St8sia6
